Haloperidol
Homo sapiens, Harmonizome dataset DrugBank Drug Targets

A compound composed of a central piperidine structure with hydroxy and p-chlorophenyl substituents at position 4 and an N-linked p-fluorobutyrophenone moiety. (Chemical Entities of Biological Interest Ontology, CHEBI_5613)

Link: http://www.drugbank.ca/drugs/DB00502
Set type: drug
Association: protein-drug associations by manual literature curation
Measurement: association by literature curation

Genes (15):
- ABCB1 (ATP binding cassette subfamily B member 1)
- CBR1 (carbonyl reductase 1)
- CYP1A1 (cytochrome P450 family 1 subfamily A member 1)
- CYP1A2 (cytochrome P450 family 1 subfamily A member 2)
- CYP2C19 (cytochrome P450 family 2 subfamily C member 19)
- CYP2C9 (cytochrome P450 family 2 subfamily C member 9)
- CYP2D6 (cytochrome P450 family 2 subfamily D member 6 (gene/pseudogene))
- CYP3A5 (cytochrome P450 family 3 subfamily A member 5)
- CYP3A7 (cytochrome P450 family 3 subfamily A member 7)
- DRD1 (dopamine receptor D1)
- DRD2 (dopamine receptor D2)
- DRD3 (dopamine receptor D3)
- GRIN2B (glutamate ionotropic receptor NMDA type subunit 2B)
- HTR2A (5-hydroxytryptamine receptor 2A)
- UGT1A9 (UDP glucuronosyltransferase family 1 member A9)
